Gene set: mmu-miR-3108-5p
Species: Mus musculus
Database: Enrichr library miRTarBase 2017
Set type: experimentally supported targets of a microRNA
Resource: http://mirtarbase.mbc.nctu.edu.tw/

Genes (26):
Csf1, Mob3c, Eif2ak2, Hnrnpd, Zfp263, Aph1b, Cyria, Itga4, Osbp2, Mcmdc2, Uevld, Phf14, Nars2, Neu3, Arid4a, Ung, Pak6, Akap5, Dcp2, H2ac15, Nab1, Prrg3, Steap2, Rc3h1, Lzts3,
Dusp3
